ZBTB48 (zinc finger and BTB domain containing 48)
Homo sapiens, ChEA3 tissue library, all tissues

Content: genes co-expressed with the factor in samples of this tissue

Co-expressed genes (300):
SAA3P ZNF221 RP11-113K21.1 MCM6 HMGB3P4 RP11-101E5.7 TPM3P4 MLLT10 MORF4L1P1 SAP130 ABITRAM MRGBP IPO9 KLF12 DBNL PSMC5 CHKB EXO5 AC005517.3 ZWINT RP11-632C17__A.1 SPECC1L TIMELESS PYCARD BTRC
C1QL2 TMCC1 TRIM26 FHOD1 CLCN6 RP11-454L9.2 RSRC1 SAYSD1 THAP5P1 ARHGAP4 ESYT1 AMDHD2 PDE8A IKBKG GRK2 DEFB122 MS4A7 COL4A6 SPI1 LGALS9 STXBP2 CYBA ATP5PBP1 SLC12A9 CA5BP1
TCIRG1 EZH2 OXSR1 SOX5 GINS4 RAB3IP SIPA1 KIF22 ZNF586 PTPN6 DTX4 DPEP2 TRAPPC14 FMNL1 RGS12 SLC8B1 OXER1 WAS PLCB2 RP3-468K18.5 NME8 GPSM3 ABCA7 TYK2 UNC13D
RDH10 TULP3 ARAP1 SHKBP1 ZDHHC3 ARRB2 CEP95 ARHGAP45 EML3 VSIR CCM2 RNASET2 HCK LAPTM5 LILRB2 LRRC25 TEPSIN FERMT3 C3orf86P SIGLEC9 LYPD2 RGS14 RP11-456J20.1 CYTH4 CFP
SYK AADAT ZNF658B ELMO2P1 C19orf38 NCF4 CRHR2 TNFRSF14 RPS6KA1 ARMH4 TRABD TYMP PHF1 HDAC10 STX10 RPL35AP31 CCDC88B APOBR LRCH4 GRK6 PEX11B TMEM86B NADK STAT6 CZIB
OGFR CYBC1 GMIP ZNF605 ZIM2 DOK3 CORO7 CTDSP1 PRELID2 TMC6 SH3BP1 RPL18AP3 TBXAS1 ARHGEF1 CORO1A CSK ADAM8 PTAFR THEMIS2 ARHGAP30 CRTC2 NBEAL2 NRF1 TNFRSF1B MYO1F
FCGR3A AC074141.1 UBN1 SELENOO ARHGEF18 OSCAR EFHD2 RHOT2 SFSWAP GAK DHX34 DENND4B PARVG RPS15AP10 ANAPC2 VASP DHX38 PSTPIP1 TGM5 DNM2 PGLS IL6R ALOX5 TREML2 RIN3
ERVK3-1 NFAM1 FAM193B GGA3 ABTB1 SLC43A2 UNC93B1 C11orf21 CTR9 PRKCD ICAM3 ITGAX C5AR1 NCF1 IRF5 DPP7 RELT TFEB DUS1L FRAT1 WASH2P RASGRP2 GPBAR1 ATG16L2 ARRDC1
EGLN2 ANKRD13D NFATC1 ENGASE RHOG CNOT11 TGFB1 RASGRP4 SIDT2 HLA-E HLA-B KLHL22 STK40 WDR81 NCF1B HCLS1 SLC38A10 PPM1M MYO9B NCKAP1L FAM53B PLEKHO2 TMEM259 LSP1 ARHGAP27
ADGRE5 EHBP1L1 PARP10 GNAI2 MAN2B1 PPP1R12C PILRA PTPRM HK3 AP5B1 NUP210 PPP6R1 AIF1 OAZ1 EIF4ENIF1 IMPDH1 ZDHHC18 SYT6 LILRB3 SAP25 FGR ATP2A3 DENND1C SLC11A1 DCAF15
CLASRP APBB1IP AP1B1 IL17RA SBNO2 SMAP2 RMI2 NAGPA FBRS MYO1G WASH6P R3HDM4 LRWD1 NPEPL1 ARHGAP9 USF2 CSF2RB SIGIRR AP5Z1 NLRC5 RP11-807C20.2 MEA1 RHBDF2 RNF166 AKNA
FGD3 IVD FPGS HLA-C ACAP1 SAC3D1 NCF1C IRF3 CLCN7 XAB2 RP11-549L6.2 ZNF646 WASH3P MAN2C1 PIK3R5 MRTFA CD53 ZYX PPP1R35 RCSD1 LILRA6 ARPC1B NAGK ARID1A DEF6
